Organism: Gallus gallus
Source: Gene Ontology annotations
Aspect: molecular function
Evidence codes: IBA biological aspect of ancestor; IEA electronic annotation

Genes annotated directly (4):
- AFAP1L2 (actin filament associated protein 1 like 2): enables, IBA; IEA
- A0A8V0ZUU8: enables, IBA
- CD24 (CD24 molecule): enables, IBA
- NRG1 (neuregulin 1): enables, IBA; IEA

Genes annotated directly: enables, IEA (8):
A0A8V0XW03, EGFR, ERBB3, ERCC6, GHRL, GRM5, PAK2, STAP1

Further genes annotated to more specific terms (11):
- A0A8V0XIK0
- AGRN (agrin)
- ALK
- ALKAL2 (ALK and LTK ligand 2)
- ANGPT4 (angiopoietin 4)
- DGKQ (diacylglycerol kinase theta)
- EGF (epidermal growth factor)
- EREG (epiregulin)
- GREM1 (gremlin 1, DAN family BMP antagonist)
- HBEGF (heparin binding EGF like growth factor)
- NGF (nerve growth factor)

GO term: protein tyrosine kinase activator activity
Increases the activity of a protein tyrosine kinase, an enzyme which phosphorylates a tyrosyl phenolic group on a protein.
Identifier: GO:0030296
Parent terms: is a protein kinase activator activity
Child terms with annotated genes: transmembrane receptor protein tyrosine kinase activator activity (8); receptor signaling protein tyrosine kinase activator activity (3)
